# PMC11202538__F2

Organism: Homo sapiens
Source: Harmonizome dataset PFOCR Pathway Figure Associations 2024
Set type: pathway
Association: protein-pathway associations extracted from figures in published literature
Measurement: association by literature curation

Crosstalk with the Shh signalling pathway (Pathway Figure Optical Character Recognition, )

Genes (14):
- TSC2 (TSC complex subunit 2)
- CTNNB1 (catenin beta 1)
- TSC1 (TSC complex subunit 1)
- NANOG (Nanog homeobox)
- GLI1 (GLI family zinc finger 1)
- PTEN (phosphatase and tensin homolog)
- GLI2 (GLI family zinc finger 2)
- SHH (sonic hedgehog signaling molecule)
- SMO (smoothened, frizzled class receptor)
- SUFU (SUFU negative regulator of hedgehog signaling)
- SOX2 (SRY-box transcription factor 2)
- RHEB (Ras homolog, mTORC1 binding)
- APC (APC regulator of Wnt signaling pathway)
- PTCH1 (patched 1)

Study: PMC11202538
Link: https://pfocr.wikipathways.org/figures/PMC11202538__F2.html
